Organism: Mus musculus
Source: miEAA, miRWalk GO mature

microRNAs (3):
- mmu-miR-15a-5p
- mmu-miR-26a-5p
- mmu-miR-340-5p

microRNA set: GO0034450 ubiquitin ubiquitin ligase activity
